# Hemochromatosis

Organism: Homo sapiens
Source: DisGeNET, curated associations
Class: Disease or Syndrome

Associated genes (12):
- HFE (homeostatic iron regulator): score 0.60; CTD, GENOMICS_ENGLAND; 15 papers
- TFR2 (transferrin receptor 2): score 0.40; CTD; 4 papers
- SLC40A1 (solute carrier family 40 member 1): score 0.40; CTD; 2 papers
- HAMP (hepcidin antimicrobial peptide): score 0.40; CTD; 6 papers
- HJV (hemojuvelin BMP co-receptor): score 0.40; CTD; 4 papers
- BMP6 (bone morphogenetic protein 6): score 0.35; CTD; 2 papers
- SLC11A2 (solute carrier family 11 member 2): score 0.35; CTD; 1 papers
- TNF (tumor necrosis factor): score 0.35; CTD; 1 papers
- CP (ceruloplasmin): score 0.32; CTD; 1 papers
- HP (haptoglobin): score 0.32; CTD; 1 papers
- BMP2 (bone morphogenetic protein 2): score 0.31; CTD; 0 papers
- AKR1D1 (aldo-keto reductase family 1 member D1): score 0.30; CTD; 1 papers

UMLS: C0018995
